lymph node
Homo sapiens, miEAA, TissueAtlas mature

microRNAs (875):
hsa-let-7a-5p, hsa-let-7b-3p, hsa-let-7b-5p, hsa-let-7c-5p, hsa-let-7d-3p, hsa-let-7d-5p, hsa-let-7e-5p, hsa-let-7f-1-3p, hsa-let-7f-5p, hsa-let-7g-5p, hsa-let-7i-5p, hsa-miR-100-5p, hsa-miR-101-3p, hsa-miR-103a-3p, hsa-miR-106b-5p, hsa-miR-107, hsa-miR-10a-3p, hsa-miR-10a-5p, hsa-miR-10b-3p, hsa-miR-10b-5p, hsa-miR-1179, hsa-miR-1180-3p, hsa-miR-1181, hsa-miR-1182, hsa-miR-1183,
hsa-miR-1185-1-3p, hsa-miR-1185-2-3p, hsa-miR-1202, hsa-miR-1203, hsa-miR-1207-3p, hsa-miR-1207-5p, hsa-miR-1208, hsa-miR-122-5p, hsa-miR-1224-5p, hsa-miR-1225-5p, hsa-miR-1226-5p, hsa-miR-1227-3p, hsa-miR-1227-5p, hsa-miR-1228-3p, hsa-miR-1228-5p, hsa-miR-1229-3p, hsa-miR-1229-5p, hsa-miR-1233-5p, hsa-miR-1234-3p, hsa-miR-1236-3p, hsa-miR-1236-5p, hsa-miR-1237-3p, hsa-miR-1237-5p, hsa-miR-1238-3p, hsa-miR-1238-5p,
hsa-miR-1246, hsa-miR-1247-3p, hsa-miR-1247-5p, hsa-miR-1249-3p, hsa-miR-1250-5p, hsa-miR-125a-3p, hsa-miR-125a-5p, hsa-miR-125b-1-3p, hsa-miR-125b-2-3p, hsa-miR-125b-5p, hsa-miR-126-3p, hsa-miR-126-5p, hsa-miR-1260a, hsa-miR-1260b, hsa-miR-1261, hsa-miR-1266-5p, hsa-miR-1267, hsa-miR-1268a, hsa-miR-1268b, hsa-miR-127-3p, hsa-miR-1273c, hsa-miR-1275, hsa-miR-1276, hsa-miR-1281, hsa-miR-1285-3p,
hsa-miR-1285-5p, hsa-miR-1288-3p, hsa-miR-129-1-3p, hsa-miR-129-2-3p, hsa-miR-129-5p, hsa-miR-1290, hsa-miR-1291, hsa-miR-1295a, hsa-miR-1295b-3p, hsa-miR-1296-5p, hsa-miR-1299, hsa-miR-1303, hsa-miR-1304-3p, hsa-miR-1305, hsa-miR-1306-3p, hsa-miR-1307-3p, hsa-miR-1307-5p, hsa-miR-130a-3p, hsa-miR-130b-3p, hsa-miR-1321, hsa-miR-1322, hsa-miR-1323, hsa-miR-133a-3p, hsa-miR-133b, hsa-miR-134-5p,
hsa-miR-135a-3p, hsa-miR-135b-5p, hsa-miR-136-5p, hsa-miR-138-1-3p, hsa-miR-138-2-3p, hsa-miR-138-5p, hsa-miR-139-3p, hsa-miR-140-3p, hsa-miR-141-3p, hsa-miR-142-3p, hsa-miR-142-5p, hsa-miR-143-3p, hsa-miR-144-3p, hsa-miR-145-5p, hsa-miR-1469, hsa-miR-146a-5p, hsa-miR-146b-5p, hsa-miR-1470, hsa-miR-1471, hsa-miR-148a-3p, hsa-miR-148b-3p, hsa-miR-149-3p, hsa-miR-149-5p, hsa-miR-150-3p, hsa-miR-150-5p,
hsa-miR-151a-3p, hsa-miR-151a-5p, hsa-miR-151b, hsa-miR-1538, hsa-miR-1539, hsa-miR-155-5p, hsa-miR-1587, hsa-miR-15a-5p, hsa-miR-15b-5p, hsa-miR-16-5p, hsa-miR-17-5p, hsa-miR-181a-5p, hsa-miR-181b-5p, hsa-miR-181d-5p, hsa-miR-1825, hsa-miR-183-3p, hsa-miR-184, hsa-miR-185-3p, hsa-miR-185-5p, hsa-miR-186-3p, hsa-miR-186-5p, hsa-miR-187-5p, hsa-miR-188-5p, hsa-miR-18b-3p, hsa-miR-1909-5p,
hsa-miR-191-3p, hsa-miR-1910-5p, hsa-miR-1913, hsa-miR-1914-3p, hsa-miR-1914-5p, hsa-miR-1915-3p, hsa-miR-1915-5p, hsa-miR-192-5p, hsa-miR-193a-3p, hsa-miR-193a-5p, hsa-miR-193b-3p, hsa-miR-193b-5p, hsa-miR-194-3p, hsa-miR-194-5p, hsa-miR-195-3p, hsa-miR-195-5p, hsa-miR-196a-5p, hsa-miR-196b-5p, hsa-miR-197-3p, hsa-miR-197-5p, hsa-miR-1972, hsa-miR-1973, hsa-miR-1976, hsa-miR-198, hsa-miR-199a-3p,
hsa-miR-199a-5p, hsa-miR-199b-5p, hsa-miR-19a-3p, hsa-miR-19b-3p, hsa-miR-200a-3p, hsa-miR-200a-5p, hsa-miR-200b-3p, hsa-miR-200b-5p, hsa-miR-200c-3p, hsa-miR-202-3p, hsa-miR-203a-3p, hsa-miR-204-3p, hsa-miR-204-5p, hsa-miR-205-3p, hsa-miR-206, hsa-miR-20a-5p, hsa-miR-20b-5p, hsa-miR-21-3p, hsa-miR-21-5p, hsa-miR-210-3p, hsa-miR-211-3p, hsa-miR-211-5p, hsa-miR-2113, hsa-miR-2114-3p, hsa-miR-2116-3p,
hsa-miR-2117, hsa-miR-212-3p, hsa-miR-215-5p, hsa-miR-22-3p, hsa-miR-221-3p, hsa-miR-222-3p, hsa-miR-223-3p, hsa-miR-224-5p, hsa-miR-2276-3p, hsa-miR-2277-3p, hsa-miR-2278, hsa-miR-2392, hsa-miR-23a-3p, hsa-miR-23a-5p, hsa-miR-23b-3p, hsa-miR-23c, hsa-miR-24-3p, hsa-miR-2467-3p, hsa-miR-25-3p, hsa-miR-26a-5p, hsa-miR-26b-5p, hsa-miR-27a-3p, hsa-miR-27b-3p, hsa-miR-2861, hsa-miR-296-5p,
hsa-miR-297, hsa-miR-29a-3p, hsa-miR-29b-1-5p, hsa-miR-29b-3p, hsa-miR-29c-3p, hsa-miR-29c-5p, hsa-miR-3064-5p, hsa-miR-3074-3p, hsa-miR-30a-5p, hsa-miR-30b-3p, hsa-miR-30b-5p, hsa-miR-30c-1-3p, hsa-miR-30c-2-3p, hsa-miR-30c-5p, hsa-miR-30d-5p, hsa-miR-30e-5p, hsa-miR-31-5p, hsa-miR-3117-3p, hsa-miR-3121-3p, hsa-miR-3125, hsa-miR-3127-5p, hsa-miR-3130-3p, hsa-miR-3130-5p, hsa-miR-3131, hsa-miR-3132,
hsa-miR-3135b, hsa-miR-3137, hsa-miR-3138, hsa-miR-3141, hsa-miR-3147, hsa-miR-3148, hsa-miR-3149, hsa-miR-3150b-3p, hsa-miR-3150b-5p, hsa-miR-3154, hsa-miR-3155b, hsa-miR-3156-5p, hsa-miR-3158-3p, hsa-miR-3158-5p, hsa-miR-3161, hsa-miR-3162-3p, hsa-miR-3162-5p, hsa-miR-3163, hsa-miR-3164, hsa-miR-3173-3p, hsa-miR-3174, hsa-miR-3176, hsa-miR-3177-3p, hsa-miR-3177-5p, hsa-miR-3180-3p,
hsa-miR-3180-5p, hsa-miR-3181, hsa-miR-3184-3p, hsa-miR-3185, hsa-miR-3187-3p, hsa-miR-3187-5p, hsa-miR-3188, hsa-miR-3189-3p, hsa-miR-3189-5p, hsa-miR-3190-3p, hsa-miR-3190-5p, hsa-miR-3194-5p, hsa-miR-3195, hsa-miR-3196, hsa-miR-3197, hsa-miR-3198, hsa-miR-32-3p, hsa-miR-3200-5p, hsa-miR-3202, hsa-miR-320a-3p, hsa-miR-320b, hsa-miR-320c, hsa-miR-320d, hsa-miR-320e, hsa-miR-324-3p,
hsa-miR-324-5p, hsa-miR-328-3p, hsa-miR-330-3p, hsa-miR-331-3p, hsa-miR-335-3p, hsa-miR-338-3p, hsa-miR-338-5p, hsa-miR-339-3p, hsa-miR-33b-3p, hsa-miR-342-3p, hsa-miR-345-3p, hsa-miR-345-5p, hsa-miR-346, hsa-miR-34a-5p, hsa-miR-34b-5p, hsa-miR-34c-3p, hsa-miR-3605-5p, hsa-miR-3609, hsa-miR-361-3p, hsa-miR-361-5p, hsa-miR-3610, hsa-miR-3614-5p, hsa-miR-3615, hsa-miR-3616-3p, hsa-miR-3617-3p,
hsa-miR-3617-5p, hsa-miR-3619-3p, hsa-miR-3620-3p, hsa-miR-3620-5p, hsa-miR-3621, hsa-miR-3622a-5p, hsa-miR-3622b-3p, hsa-miR-3622b-5p, hsa-miR-363-3p, hsa-miR-3646, hsa-miR-3648, hsa-miR-3650, hsa-miR-3651, hsa-miR-3652, hsa-miR-3654, hsa-miR-3655, hsa-miR-3659, hsa-miR-365a-3p, hsa-miR-365a-5p, hsa-miR-365b-5p, hsa-miR-3660, hsa-miR-3662, hsa-miR-3663-3p, hsa-miR-3663-5p, hsa-miR-3665,
hsa-miR-3666, hsa-miR-3667-5p, hsa-miR-3675-3p, hsa-miR-3677-3p, hsa-miR-3678-3p, hsa-miR-3679-3p, hsa-miR-3679-5p, hsa-miR-3680-3p, hsa-miR-3682-3p, hsa-miR-3689a-3p, hsa-miR-3689a-5p, hsa-miR-3689b-3p, hsa-miR-3689f, hsa-miR-3692-5p, hsa-miR-370-3p, hsa-miR-3713, hsa-miR-3714, hsa-miR-371a-5p, hsa-miR-371b-5p, hsa-miR-373-3p, hsa-miR-373-5p, hsa-miR-374a-5p, hsa-miR-378a-3p, hsa-miR-378b, hsa-miR-378c,
hsa-miR-378e, hsa-miR-378f, hsa-miR-378g, hsa-miR-378i, hsa-miR-378j, hsa-miR-381-3p, hsa-miR-382-5p, hsa-miR-383-5p, hsa-miR-3907, hsa-miR-3911, hsa-miR-3917, hsa-miR-3922-5p, hsa-miR-3923, hsa-miR-3925-5p, hsa-miR-3926, hsa-miR-3927-5p, hsa-miR-3934-3p, hsa-miR-3934-5p, hsa-miR-3935, hsa-miR-3937, hsa-miR-3938, hsa-miR-3940-3p, hsa-miR-3940-5p, hsa-miR-3944-5p, hsa-miR-3945,
hsa-miR-3960, hsa-miR-3972, hsa-miR-3976, hsa-miR-409-3p, hsa-miR-421, hsa-miR-422a, hsa-miR-423-3p, hsa-miR-423-5p, hsa-miR-425-3p, hsa-miR-425-5p, hsa-miR-4251, hsa-miR-4253, hsa-miR-4257, hsa-miR-4259, hsa-miR-4260, hsa-miR-4261, hsa-miR-4265, hsa-miR-4269, hsa-miR-4270, hsa-miR-4271, hsa-miR-4274, hsa-miR-4279, hsa-miR-4280, hsa-miR-4281, hsa-miR-4282,
hsa-miR-4284, hsa-miR-4286, hsa-miR-4290, hsa-miR-4291, hsa-miR-4294, hsa-miR-4296, hsa-miR-4297, hsa-miR-4298, hsa-miR-4299, hsa-miR-4300, hsa-miR-4303, hsa-miR-4304, hsa-miR-4306, hsa-miR-431-5p, hsa-miR-4310, hsa-miR-4311, hsa-miR-4312, hsa-miR-4313, hsa-miR-4314, hsa-miR-4315, hsa-miR-4316, hsa-miR-4317, hsa-miR-432-5p, hsa-miR-4321, hsa-miR-4322,
hsa-miR-4323, hsa-miR-4324, hsa-miR-4326, hsa-miR-4327, hsa-miR-4418, hsa-miR-4422, hsa-miR-4428, hsa-miR-4429, hsa-miR-4430, hsa-miR-4433a-3p, hsa-miR-4433a-5p, hsa-miR-4435, hsa-miR-4436b-3p, hsa-miR-4436b-5p, hsa-miR-4440, hsa-miR-4441, hsa-miR-4442, hsa-miR-4443, hsa-miR-4444, hsa-miR-4446-3p, hsa-miR-4447, hsa-miR-4449, hsa-miR-4450, hsa-miR-4451, hsa-miR-4455,
hsa-miR-4456, hsa-miR-4458, hsa-miR-4462, hsa-miR-4463, hsa-miR-4465, hsa-miR-4466, hsa-miR-4468, hsa-miR-4470, hsa-miR-4472, hsa-miR-4476, hsa-miR-4478, hsa-miR-4481, hsa-miR-4482-3p, hsa-miR-4483, hsa-miR-4484, hsa-miR-4485-3p, hsa-miR-4486, hsa-miR-4487, hsa-miR-4488, hsa-miR-4489, hsa-miR-4492, hsa-miR-4493, hsa-miR-4494, hsa-miR-4496, hsa-miR-4497,
hsa-miR-4498, hsa-miR-4499, hsa-miR-4502, hsa-miR-4505, hsa-miR-4506, hsa-miR-4507, hsa-miR-4508, hsa-miR-4510, hsa-miR-4513, hsa-miR-4514, hsa-miR-4515, hsa-miR-4516, hsa-miR-4519, hsa-miR-451a, hsa-miR-4522, hsa-miR-4526, hsa-miR-4530, hsa-miR-4531, hsa-miR-4533, hsa-miR-4534, hsa-miR-4535, hsa-miR-4538, hsa-miR-4539, hsa-miR-4632-5p, hsa-miR-4633-5p,
hsa-miR-4634, hsa-miR-4636, hsa-miR-4638-3p, hsa-miR-4638-5p, hsa-miR-4640-3p, hsa-miR-4640-5p, hsa-miR-4642, hsa-miR-4644, hsa-miR-4646-3p, hsa-miR-4646-5p, hsa-miR-4647, hsa-miR-4648, hsa-miR-4649-3p, hsa-miR-4651, hsa-miR-4652-3p, hsa-miR-4653-3p, hsa-miR-4654, hsa-miR-4655-3p, hsa-miR-4655-5p, hsa-miR-4656, hsa-miR-4659a-3p, hsa-miR-4659b-3p, hsa-miR-4660, hsa-miR-4664-3p, hsa-miR-4665-3p,
hsa-miR-4665-5p, hsa-miR-4666b, hsa-miR-4667-3p, hsa-miR-4667-5p, hsa-miR-4668-5p, hsa-miR-4669, hsa-miR-4672, hsa-miR-4673, hsa-miR-4674, hsa-miR-4675, hsa-miR-4676-5p, hsa-miR-4682, hsa-miR-4684-3p, hsa-miR-4685-5p, hsa-miR-4687-3p, hsa-miR-4688, hsa-miR-4689, hsa-miR-4690-5p, hsa-miR-4691-5p, hsa-miR-4692, hsa-miR-4695-3p, hsa-miR-4695-5p, hsa-miR-4697-3p, hsa-miR-4697-5p, hsa-miR-4698,
hsa-miR-4700-3p, hsa-miR-4700-5p, hsa-miR-4701-3p, hsa-miR-4701-5p, hsa-miR-4704-5p, hsa-miR-4706, hsa-miR-4707-5p, hsa-miR-4710, hsa-miR-4711-3p, hsa-miR-4713-3p, hsa-miR-4714-5p, hsa-miR-4715-5p, hsa-miR-4716-3p, hsa-miR-4716-5p, hsa-miR-4717-3p, hsa-miR-4721, hsa-miR-4723-3p, hsa-miR-4725-3p, hsa-miR-4725-5p, hsa-miR-4726-3p, hsa-miR-4726-5p, hsa-miR-4728-3p, hsa-miR-4728-5p, hsa-miR-4730, hsa-miR-4731-3p,
hsa-miR-4732-3p, hsa-miR-4732-5p, hsa-miR-4733-5p, hsa-miR-4734, hsa-miR-4736, hsa-miR-4737, hsa-miR-4738-3p, hsa-miR-4739, hsa-miR-4740-3p, hsa-miR-4740-5p, hsa-miR-4741, hsa-miR-4743-5p, hsa-miR-4745-5p, hsa-miR-4746-3p, hsa-miR-4747-5p, hsa-miR-4748, hsa-miR-4749-3p, hsa-miR-4749-5p, hsa-miR-4750-5p, hsa-miR-4753-5p, hsa-miR-4754, hsa-miR-4758-3p, hsa-miR-4758-5p, hsa-miR-4762-3p, hsa-miR-4763-3p,
hsa-miR-4763-5p, hsa-miR-4767, hsa-miR-4769-3p, hsa-miR-4773, hsa-miR-4776-5p, hsa-miR-4778-5p, hsa-miR-4783-3p, hsa-miR-4784, hsa-miR-4785, hsa-miR-4786-3p, hsa-miR-4787-3p, hsa-miR-4787-5p, hsa-miR-4788, hsa-miR-4793-3p, hsa-miR-4793-5p, hsa-miR-4800-5p, hsa-miR-483-3p, hsa-miR-483-5p, hsa-miR-484, hsa-miR-485-3p, hsa-miR-486-5p, hsa-miR-490-5p, hsa-miR-491-5p, hsa-miR-492, hsa-miR-493-3p,
hsa-miR-494-3p, hsa-miR-497-5p, hsa-miR-498-5p, hsa-miR-5001-5p, hsa-miR-5003-3p, hsa-miR-5003-5p, hsa-miR-5006-5p, hsa-miR-5007-5p, hsa-miR-5008-3p, hsa-miR-5008-5p, hsa-miR-500a-5p, hsa-miR-501-5p, hsa-miR-5010-3p, hsa-miR-5010-5p, hsa-miR-5088-5p, hsa-miR-509-3-5p, hsa-miR-509-5p, hsa-miR-5090, hsa-miR-5092, hsa-miR-5093, hsa-miR-5100, hsa-miR-512-3p, hsa-miR-513a-3p, hsa-miR-513a-5p, hsa-miR-513b-5p,
hsa-miR-513c-5p, hsa-miR-514b-3p, hsa-miR-514b-5p, hsa-miR-5187-5p, hsa-miR-5188, hsa-miR-5189-5p, hsa-miR-518a-5p, hsa-miR-518b, hsa-miR-518c-5p, hsa-miR-5190, hsa-miR-5192, hsa-miR-5194, hsa-miR-5195-3p, hsa-miR-5195-5p, hsa-miR-5196-3p, hsa-miR-5196-5p, hsa-miR-519e-5p, hsa-miR-520b-3p, hsa-miR-520d-3p, hsa-miR-520e-3p, hsa-miR-525-5p, hsa-miR-526b-3p, hsa-miR-526b-5p, hsa-miR-539-5p, hsa-miR-542-5p,
hsa-miR-545-3p, hsa-miR-548aa, hsa-miR-548ae-3p, hsa-miR-548ai, hsa-miR-548aj-3p, hsa-miR-548am-5p, hsa-miR-548ap-3p, hsa-miR-548aq-5p, hsa-miR-548au-5p, hsa-miR-548az-5p, hsa-miR-548c-3p, hsa-miR-548d-5p, hsa-miR-548f-3p, hsa-miR-548q, hsa-miR-548t-5p, hsa-miR-548w, hsa-miR-548x-3p, hsa-miR-550a-3-5p, hsa-miR-550a-5p, hsa-miR-550b-2-5p, hsa-miR-551b-5p, hsa-miR-557, hsa-miR-5571-5p, hsa-miR-5572, hsa-miR-5580-3p,
hsa-miR-5581-5p, hsa-miR-5585-3p, hsa-miR-5587-5p, hsa-miR-5591-3p, hsa-miR-563, hsa-miR-564, hsa-miR-5684, hsa-miR-5685, hsa-miR-5696, hsa-miR-5698, hsa-miR-5700, hsa-miR-5703, hsa-miR-5708, hsa-miR-572, hsa-miR-5739, hsa-miR-574-3p, hsa-miR-574-5p, hsa-miR-575, hsa-miR-576-3p, hsa-miR-5787, hsa-miR-583, hsa-miR-584-5p, hsa-miR-590-5p, hsa-miR-595, hsa-miR-596,
hsa-miR-601, hsa-miR-602, hsa-miR-605-5p, hsa-miR-6068, hsa-miR-6069, hsa-miR-6071, hsa-miR-6073, hsa-miR-6074, hsa-miR-6075, hsa-miR-6076, hsa-miR-6081, hsa-miR-6083, hsa-miR-6084, hsa-miR-6085, hsa-miR-6086, hsa-miR-6088, hsa-miR-6089, hsa-miR-6090, hsa-miR-610, hsa-miR-6124, hsa-miR-6125, hsa-miR-6126, hsa-miR-6127, hsa-miR-6129, hsa-miR-613,
hsa-miR-6130, hsa-miR-6131, hsa-miR-6132, hsa-miR-6133, hsa-miR-6134, hsa-miR-614, hsa-miR-615-3p, hsa-miR-6165, hsa-miR-617, hsa-miR-622, hsa-miR-623, hsa-miR-625-3p, hsa-miR-628-3p, hsa-miR-628-5p, hsa-miR-629-3p, hsa-miR-630, hsa-miR-631, hsa-miR-632, hsa-miR-634, hsa-miR-636, hsa-miR-638, hsa-miR-640, hsa-miR-642a-3p, hsa-miR-642b-3p, hsa-miR-645,
hsa-miR-648, hsa-miR-650, hsa-miR-6500-3p, hsa-miR-6500-5p, hsa-miR-6503-5p, hsa-miR-6507-3p, hsa-miR-6507-5p, hsa-miR-6508-5p, hsa-miR-6509-5p, hsa-miR-6510-5p, hsa-miR-6511a-3p, hsa-miR-6511a-5p, hsa-miR-6511b-3p, hsa-miR-6511b-5p, hsa-miR-6512-5p, hsa-miR-6515-3p, hsa-miR-6515-5p, hsa-miR-652-5p, hsa-miR-654-5p, hsa-miR-659-3p, hsa-miR-660-3p, hsa-miR-662, hsa-miR-663a, hsa-miR-663b, hsa-miR-664a-3p,
hsa-miR-664b-3p, hsa-miR-665, hsa-miR-670-5p, hsa-miR-671-5p, hsa-miR-6715b-3p, hsa-miR-6716-3p, hsa-miR-6716-5p, hsa-miR-6717-5p, hsa-miR-6719-3p, hsa-miR-6722-3p, hsa-miR-6722-5p, hsa-miR-6724-5p, hsa-miR-675-3p, hsa-miR-708-5p, hsa-miR-711, hsa-miR-718, hsa-miR-758-5p, hsa-miR-760, hsa-miR-762, hsa-miR-765, hsa-miR-766-3p, hsa-miR-766-5p, hsa-miR-767-3p, hsa-miR-769-3p, hsa-miR-770-5p,
hsa-miR-873-3p, hsa-miR-874-3p, hsa-miR-877-5p, hsa-miR-885-3p, hsa-miR-885-5p, hsa-miR-887-3p, hsa-miR-892b, hsa-miR-9-3p, hsa-miR-921, hsa-miR-92a-3p, hsa-miR-92b-3p, hsa-miR-92b-5p, hsa-miR-93-5p, hsa-miR-933, hsa-miR-936, hsa-miR-937-3p, hsa-miR-937-5p, hsa-miR-939-3p, hsa-miR-939-5p, hsa-miR-940, hsa-miR-95-3p, hsa-miR-96-5p, hsa-miR-98-3p, hsa-miR-99a-5p, hsa-miR-99b-3p
